# Nabais Sa-de Vries Syndrome, Type 2

Organism: Homo sapiens
Source: Rat Genome Database disease ontology annotations
Evidence codes: IAGP association of genotype and phenotype

Genes annotated directly (1):
- SPOP (speckle type BTB/POZ protein): IAGP from OMIM; IAGP from ClinVar PMID:25741868

Identifier: DOID:9004007
Synonyms: NEDMACE; neurodevelopmental disorder with relative macrocephaly and with or without cardiac or endocrine anomalies; NSDVS2
Parent terms: is a Facies; is a Neurodevelopmental Disorders
